# MP_PLACENTA_NECROSIS

Organism: Mus musculus
Source: MSigDB 2026.2.Mm, Mammalian Phenotype Ontology

morphological changes resulting from pathological death of placenta tissue; usually due to irreversible damage

Members (9):
- Cert1 (ceramide transporter 1)
- Cfap53 (cilia and flagella associated protein 53)
- Colgalt1 (collagen beta(1-O)galactosyltransferase 1)
- Fryl (FRY like transcription coactivator)
- Kifbp (kinesin family binding protein)
- Psph (phosphoserine phosphatase)
- Rpgrip1l (Rpgrip1-like)
- Tex19.1 (testis expressed gene 19.1)
- Traf2 (TNF receptor-associated factor 2)

Exact source: MP:0013247
